# malic enzyme activity

Organism: Dictyostelium discoideum
Source: Gene Ontology annotations
Aspect: molecular function
Evidence codes: IEA electronic annotation; ISS sequence or structural similarity

Catalysis of the oxidative decarboxylation of malate with the concomitant production of pyruvate.

Genes annotated directly (1):
- malA (NADP malic enzyme): enables, IEA; ISS PMID:14665466

Identifier: GO:0004470
Parent terms: is a malate dehydrogenase activity
Child terms with annotated genes: malate dehydrogenase (decarboxylating) (NAD+) activity (1); malate dehydrogenase (decarboxylating) (NADP+) activity (1)
